PIK3C2B (Homo sapiens): relations recorded in MSigDB transcription factor motif sets

PIK3C2B has its expression controlled by MAFG; NFE2L1; SF1; SPZ1.